Organism: Homo sapiens
Source: miEAA, miRTarBase mature

microRNAs (4):
- hsa-miR-124-3p
- hsa-miR-16-5p
- hsa-miR-92a-3p
- hsa-miR-93-5p

microRNA set: NTHL1
